Gene set: Mo-molybdopterin cofactor biosynthetic process (GO:0006777)
Species: Caenorhabditis elegans
Database: WormEnrichr library Coexpression Predicted GO Biological Process 2018
Set type: genes predicted for the term from their co-expression with genes already linked to it

Genes (157):
ZK792.7, aps-1, unc-97, ubl-5, tin-13, F26D11.1, immp-1, nhx-5, rer-1, cog-1, phaf-1, vab-9, mrt-2, ptps-1, dpy-14, arc-1, atat-2, marc-4, pifk-1B, srh-184, egl-26, nphp-4, C01A2.4, dsc-1, exc-9,
F57B9.1, aff-1, R07E4.3, Y37D8A.25, amph-1, gpx-1, gfl-1, ceh-34, tni-1, strm-1, gldi-4, mrps-7, trpp-4, unc-115, cwn-2, sec-61.G, cfap-20, chw-1, wts-1, madf-2, gly-13, sel-12, unc-29, daf-19, sid-5,
ndx-4, R10E4.9, tmd-2, srh-68, taf-13, gakh-1, Y105E8A.20, gna-1, josd-1, tap-1, slc-17.1, skr-3, srh-78, lsm-1, ceh-48, rsl-24D1, sftd-3, C43E11.9, hmg-1.2, mlc-5, crp-1, C56E6.2, hsb-1, acr-7, T07A9.12,
srh-291, dnj-9, ndx-8, C29F7.3, cki-1, F36F2.1, vhl-1, rab-19, pkc-3, dlc-3, his-41, dph-3, elt-6, bec-1, swt-2, cuc-1, W05B10.4, his-71, pmk-3, T07F8.4, rabr-1, cln-3.2, arx-6, ZK512.4, natb-1,
unc-62, F54B8.4, sand-1, emre-1, rnp-2, atf-2, mrps-18A, sym-2, C07H6.2, swt-4, syx-3, sup-12, phip-1, folt-1, hst-6, tin-9.1, pfut-1, nxt-1, gst-43, ceh-88, mab-5, copz-1, snf-1, ceh-89, nsy-4,
pqn-68, pfn-3, hst-3.1, hlh-8, efn-2, egl-5, rfk-1, C32E8.9, F40F9.10, pbo-5, scrm-3, cst-1, gtf-2A2, sulp-3, lgl-1, kin-32, rnt-1, aps-2, rnf-121, stn-1, dhhc-9, Y52B11A.3, cal-1, dhcr-7, cri-2,
tmem-208, cap-1, ceh-20, C30B5.2, lgg-3, ina-1, W09G3.8
